tRNA 4-demethylwyosine alpha-amino-alpha-carboxypropyltransferase activity
Gallus gallus, Gene Ontology annotations

Catalysis of the reaction: S-adenosyl-L-methionine + 4-demethylwyosine37 in tRNAPhe = 5'-S-methyl-5'-thioadenosine + H+ + 7-[(3S)-3-amino-3-carboxypropyl]-4-demethylwyosine37 in tRNAPhe.

Identifier: GO:0102522
Parent terms: is a transferase activity, transferring alkyl or aryl (other than methyl) groups; is a catalytic activity, acting on a tRNA
Aspect: molecular function
Evidence codes: IEA electronic annotation

Genes annotated directly (1):
- TRMT12 (tRNA methyltransferase 12 homolog): enables, IEA
